Organism: Sus scrofa
Source: Gene Ontology annotations
Aspect: biological process
Evidence codes: IEA electronic annotation

Genes annotated directly (1):
- SLIT2 (slit guidance ligand 2): involved in, IEA

GO term: induction of negative chemotaxis
Any process that initiates the directed movement of a motile cell or organism towards a lower concentration in a concentration gradient of a specific chemical.
Identifier: GO:0050929
Parent terms: is a positive regulation of negative chemotaxis
